Organism: Homo sapiens
Source: Enrichr library DisGeNET
Set type: genes associated with a disease
Resource: https://www.disgenet.org

Genes (158):
ABO, ACHE, ALDH1A1, ANO1, AR, ARHGAP24, ARL11, ATM, ATR, BARD1, BCHE, BCL2, BRCA1, BRCA2, BRCA3, BRIP1, BTLA, CA10, CAV1, CCND1, CD27, CD28, CD40, CD70, CDH1,
CDK2, CDK4, CDKN2A, CEBPD, CHEK2, CLDN1, CLDN7, COL11A2, COL18A1, COMT, CTCF, CTLA4, CXCL12, CXCR4, DAPK1, DIXDC1, DNMT1, DNMT3B, EFEMP1, EMSY, EPHB4, ERBB2, ESR1, ESR2, ETV4,
FANCA, FANCD2, FANCL, FEZF2, FGFR2, FHIT, GABRP, GADD45A, GATA4, GSTK1, GSTM1, GSTP1, GSTT1, GSTZ1, H2AX, HEY2, HIF1A, HMGA1, HPGDS, HSD17B1, HSD17B13, HSD17B2, HSD17B7, ICOS, ID4,
IGF1, IGF1R, IL17A, IL17F, IL23R, ING1, IRF1, KLLN, KRT17, LEP, LEPR, LIG4, MBD2, MCPH1, MIR17, MIR335, MLH1, MME, MMP12, MRC1, MSH2, MSH3, MSH6, MT-ND3, MTHFR,
MYB, MYC, NBN, NF1, NFKB1, NFKBIA, NLRP2, NOS3, NR3C1, OGG1, PARP1, PGR, PHB1, PHRF1, PIK3CA, PIN1, PMS1, PNO1, PROX1, PTBP1, PTEN, R3HDM2, RAD51, RAD51C, RB1,
RBMS3, RHOBTB2, SHBG, SIPA1, SIRT6, SLC19A1, SLCO6A1, SRRM2, STK11, SWI5, TGFBR1, TGFBR2, THRA, TNF, TNFRSF14, TNFRSF1A, TNFRSF1B, TNFSF10, TNFSF4, TP53, TP73, TSC1, TYMS, UHRF1, UIMC1,
VDR, VEGFA, VTCN1, WIF1, WNT5A, XRCC1, XRCC3, ZNF410

Gene set: Sporadic Breast Carcinoma
